Gene set: abnormal object recognition memory
Species: Mus musculus (genes given as human orthologs)
Database: Harmonizome dataset MPO Gene-Phenotype Associations
Description: anomaly in the ability to recognize objects that the animal has previously encountered; recognition is measured by relative amount of time exploring objects, which should decrease upon subsequent or multiple presentations of the same object when presented with novel objects at the same time (Mammalian Phenotype Ontology, MP_0001458)
Link: http://www.informatics.jax.org/searches/Phat.cgi?id=MP:0001458
Set type: phenotype
Association: gene-phenotype associations from phenotyping studies of knockout mice
Measurement: association by various assays depending on phenotype

Genes (48):
- APP (amyloid beta precursor protein)
- ARC (activity regulated cytoskeleton associated protein)
- BAIAP2 (BAR/IMD domain containing adaptor protein 2)
- BRAF (B-Raf proto-oncogene, serine/threonine kinase)
- CACNB3 (calcium voltage-gated channel auxiliary subunit beta 3)
- CAMK2A (calcium/calmodulin dependent protein kinase II alpha)
- CARF (calcium responsive transcription factor)
- CREBBP (CREB binding lysine acetyltransferase)
- CSK (C-terminal Src kinase)
- DCDC2 (doublecortin domain containing 2)
- EGR1 (early growth response 1)
- EHMT1 (euchromatic histone lysine methyltransferase 1)
- FMR1 (fragile X messenger ribonucleoprotein 1)
- FOXO6 (forkhead box O6)
- FZR1 (fizzy and cell division cycle 20 related 1)
- GABBR1 (gamma-aminobutyric acid type B receptor subunit 1)
- GAL (galanin and GMAP prepropeptide)
- GIT1 (GIT ArfGAP 1)
- GNAI1 (G protein subunit alpha i1)
- GRIA4 (glutamate ionotropic receptor AMPA type subunit 4)
- HDAC3 (histone deacetylase 3)
- IL6 (interleukin 6)
- ITM2B (integral membrane protein 2B)
- KCNH3 (potassium voltage-gated channel subfamily H member 3)
- KCNN2 (potassium calcium-activated channel subfamily N member 2)
- KIF17 (kinesin family member 17)
- KL (klotho)
- MAPT (microtubule associated protein tau)
- MECP2 (methyl-CpG binding protein 2)
- NCOR1 (nuclear receptor corepressor 1)
- NHLRC1 (NHL repeat containing E3 ubiquitin protein ligase 1)
- NOS3 (nitric oxide synthase 3)
- NPC1 (NPC intracellular cholesterol transporter 1)
- NPY2R (neuropeptide Y receptor Y2)
- NQO2 (N-ribosyldihydronicotinamide:quinone dehydrogenase 2)
- RGS14 (regulator of G protein signaling 14)
- SHANK3 (SH3 and multiple ankyrin repeat domains 3)
- SLC17A7 (solute carrier family 17 member 7)
- SLC18A1 (solute carrier family 18 member A1)
- SLC18A3 (solute carrier family 18 member A3)
- SLC6A1 (solute carrier family 6 member 1)
- SLC6A8 (solute carrier family 6 member 8)
- SLC8A2 (solute carrier family 8 member A2)
- SORL1 (sortilin related receptor 1)
- SYN2 (synapsin II)
- THRA (thyroid hormone receptor alpha)
- TNIK (TRAF2 and NCK interacting kinase)
- WASF1 (WASP family member 1)
